Gene list: MP:0006398 increased long bone epiphyseal plate size
Species: Mus musculus
Database: Enrichr library MGI Mammalian Phenotype 2017
Set type: genes associated with a phenotype

Genes (24):
- Tent5a (terminal nucleotidyltransferase 5A)
- Thra (thyroid hormone receptor alpha)
- Phex (phosphate regulating endopeptidase homolog, X-linked)
- Cyp27b1 (cytochrome P450, family 27, subfamily b, polypeptide 1)
- Nfix (nuclear factor I/X)
- Fgf18 (fibroblast growth factor 18)
- Mmp13 (matrix metallopeptidase 13)
- Slc4a4 (solute carrier family 4 (anion exchanger), member 4)
- Tnfsf11 (tumor necrosis factor (ligand) superfamily, member 11)
- Col2a1 (collagen, type II, alpha 1)
- Tnfrsf11a (tumor necrosis factor receptor superfamily, member 11a, NFKB activator)
- Chad (chondroadherin)
- Fgf21 (fibroblast growth factor 21)
- Arsb (arylsulfatase B)
- Tcirg1 (T cell, immune regulator 1, ATPase, H+ transporting, lysosomal V0 protein A3)
- Acp5 (acid phosphatase 5, tartrate resistant)
- Csf1 (colony stimulating factor 1 (macrophage))
- Vdr (vitamin D (1,25-dihydroxyvitamin D3) receptor)
- Ccn2 (cellular communication network factor 2)
- Socs2 (suppressor of cytokine signaling 2)
- Cav1 (caveolin 1, caveolae protein)
- Sik3 (SIK family kinase 3)
- Fgfr3 (fibroblast growth factor receptor 3)
- Ctsk (cathepsin K)
